MSANTD4 (Myb/SANT DNA binding domain containing 4 with coiled-coils)
Homo sapiens, ChEA3 tissue library, cervix

Content: genes co-expressed with the factor in samples of this tissue

Co-expressed genes (300):
KLHL9, SMAD5, CFAP97, ZNF189, BIVM, BBS10, JRKL, VN1R83P, FEM1B, ANAPC4, SOCS5, ZMAT3, TMX2P1, NAPEPLD, EFCAB7, UTP14C, SERTAD4, RANBP6, PURA, RCBTB1, RWDD4, CCDC50, BRD10, ZBTB33, SUPT20H,
IFT80, VAMP4, FHIP2A, GNPDA2, ZNF443, METTL4, BCLAF1, RBM17, AP5M1, PTAR1, ZBTB6, ZMYM2, MINDY3, UBA3, ZNF132, TMX3, HYCC1, HCFC2, GOPC, SPAST, PIK3CA, GUF1, ZNF248, SLC25A46, MFSD8,
USPL1, TRMT13, SMARCAD1, C5orf24, ARL5A, SP3, TOPORS, USP45, RASA1, ZNF510, MTX3, HNRNPDL, CDC50A, TENT2, C6orf120, PRPF40A, ZBTB1, GNG12, TLCD4-RWDD3, MAGOH2P, ABITRAM, RHEBP2, MTNAP1, ZNF112, NANP,
ZNF266, FAR1, MYSM1, TPP2, UBA5, PLPP6, TMED5, PABIR1, SOCS6, SOCS4, ANKRA2, USO1, NCBP2, RP11-761N21.2, TMEM263, MFN1, FRG1GP, ZFYVE9, ARMC1, TAF1B, STX2, KIF5B, ZBTB26, RAP2A, ZNF260,
CMTR2, MTERF3, KATNAL1, MIB1, PPP1R3D, BIVM-ERCC5, VPS54, YTHDC1, KIF3A, SKIC3, ZNF24, PRPF39, VCPIP1, TIA1, CBR4, PRKAB2, YES1, ZFP62, TRAPPC13, UHMK1, CRYGS, ZNF92, PKN2, SH3YL1, ZC3H11A,
ACAP2, ZNF146, NHLRC3, AP1AR, RBMXL1, REST, POLI, TBCEL, RMDN1, CAPRIN2, TRUB1, ZNF184, ZBTB41, HDHD2, ZNF148, CTD-2623N2.3, ZNF12, CEP170, POLR2B, HNRNPLL, CASD1, SLC5A3, PRKD3, KITLG, SSX2IP,
OTUD6B, URI1, CGGBP1, THAP12, ZMYND11, ZRANB2, ARHGAP21, SS18, CCDC54, ZNF816-ZNF321P, ZNF749, UFM1, MBLAC2, MED23, TMEM117, CRYBG3, TRAPPC11, IMPACT, SRSF11, PDIK1L, MAP4K3, FAM8A1, PHOSPHO2, PPWD1, CUL5,
SENP6, ARL6, ALKBH8, ZGRF1, ZNF436, CDC16, ZNF627, POLR3F, NEK3, ARL1, ZNF678, ARGLU1, RNF38, TRIM23, ZNF680, DNM1L, RGS17, KLHL27, PCMTD2, PDZD8, RBAK, AK3P3, WDR26, RYK, DESI2,
DCAF17, ANKIB1, NCK1, HMGXB4, LRRC58, PTGR3, TTC3, PCMTD1, TIGD2, PRIMPOL, HAUS3, XPO4, COPB1, C4orf46, MARCHF5, U2SURP, BMS1P16, PLEKHA8, RFXAP, ZNF572, DENND11, EXOC1, C2orf69, RMP64, SLC30A9,
PANK3, ELK4, SLC25A40, HMGN1, ARHGAP12, CSDE1, FKTN, TBL1XR1, RHOT1, CTAGE15, SNX13, DYNC1LI2, PAFAH1B1, APC, AASDH, MAP3K7, ELMOD2, NUFIP2, IGHVIII-44, ACAD11, CRKL, BAG5, PAXBP1, TIFA, SPRED1,
SLC35A5, BMI1, LPGAT1, SOS1, RAG1, PPP3CB, MAP4K5, MBD4, FASTKD1, KRAS, ADD3, FRG1FP, FUBP1, EPM2A, ZZZ3, BBS12, CEP290, ANKRD50, RBFOX2, REXO2, RP11-140L24.4, NAA30, AMD1, GOLGA5, RIMBP3C,
NAPB, ASAH2, TMEM64, BLOC1S5-TXNDC5, ZBTB49, RBL2, TMEM184C, KYAT3, ARSJ, PGBD1, RNF146, CEP120, BDH2, HOXD8, LIG4, LCA5, GABPA, SRSF1, TGDS, ISCU, PRELID3B, RNF217, RP11-686D22.3, FPGT, GOLGA4
